Disease: autosomal recessive pseudohypoaldosteronism type 1
Species: Homo sapiens
Database: Rat Genome Database disease ontology annotations
Description: A pseudohypoaldosteronism characterized by enal salt wasting and high concentrations of sodium in sweat, stool, and saliva that has material basis in homozygous or compound heterozygous mutation in any one of 3 genes encoding subunits of the epithelial sodium channel (ENaC): SCNN1A, SCNN1B, or SCNN1G.
Identifier: DOID:0060854
Synonyms: autosomal recessive PHA 1; autosomal recessive pseudohypoaldosteronism type I; PHA1B; recessive pseudohypoaldosteronism type I
Parent terms: is a autosomal recessive disease; is a pseudohypoaldosteronism
Child terms with annotated genes: Pseudohypoaldosteronism Type IB2, Autosomal Recessive (1); PSEUDOHYPOALDOSTERONISM, TYPE IB3, AUTOSOMAL RECESSIVE (1); Pseudohypoaldosteronism Type IB1, Autosomal Recessive (3)
Evidence codes: IAGP association of genotype and phenotype; ISS sequence or structural similarity

Genes annotated directly (4):
- LTBR (lymphotoxin beta receptor): IAGP from ClinVar PMID:25741868
- SCNN1A (sodium channel epithelial 1 subunit alpha): IAGP from ClinVar; IAGP from ClinVar PMID:10403853; IAGP from ClinVar PMID:10523338; 3 more
- SCNN1B (sodium channel epithelial 1 subunit beta): IAGP from ClinVar PMID:15661075; IAGP from ClinVar PMID:19462466; IAGP from ClinVar PMID:24033266; 3 more
- SCNN1G (sodium channel epithelial 1 subunit gamma): IAGP from ClinVar; IAGP from ClinVar PMID:10391210; IAGP from ClinVar PMID:12473862; 3 more
